Organism: Homo sapiens
Source: miEAA, NPInter mature

microRNAs (16):
hsa-miR-1205 hsa-miR-1207-3p hsa-miR-145-3p hsa-miR-192-3p hsa-miR-23a-3p hsa-miR-23b-3p hsa-miR-378a-3p hsa-miR-378b hsa-miR-378c hsa-miR-422a hsa-miR-4279 hsa-miR-512-3p hsa-miR-548k hsa-miR-548n hsa-miR-639 hsa-miR-718

microRNA set: EEF1G
